# negative regulation of smooth muscle cell differentiation (GO:0051151)

Organism: Homo sapiens
Source: miEAA, GO Annotations indirect mature

microRNAs (90):
- hsa-miR-8059
- hsa-miR-20b-5p
- hsa-miR-4471
- hsa-miR-124-3p
- hsa-miR-6867-3p
- hsa-miR-219a-1-3p
- hsa-miR-5584-5p
- hsa-miR-6715b-3p
- hsa-miR-519a-3p
- hsa-miR-548az-5p
- hsa-miR-576-5p
- hsa-miR-548aw
- hsa-miR-20a-5p
- hsa-miR-302c-5p
- hsa-miR-6750-5p
- hsa-miR-4437
- hsa-miR-6504-3p
- hsa-miR-323a-3p
- hsa-miR-615-3p
- hsa-miR-374b-3p
- hsa-miR-499a-5p
- hsa-miR-181a-5p
- hsa-miR-6501-3p
- hsa-miR-301b-3p
- hsa-miR-548x-5p
- hsa-miR-519d-3p
- hsa-miR-548t-5p
- hsa-miR-4524a-5p
- hsa-miR-4275
- hsa-miR-4295
- hsa-miR-769-5p
- hsa-miR-656-3p
- hsa-miR-24-3p
- hsa-miR-29c-3p
- hsa-miR-6822-5p
- hsa-miR-4433b-3p
- hsa-miR-135a-3p
- hsa-miR-106b-5p
- hsa-miR-8065
- hsa-miR-3143
- hsa-miR-759
- hsa-miR-4797-5p
- hsa-miR-5002-3p
- hsa-miR-103a-2-5p
- hsa-miR-301a-3p
- hsa-miR-298
- hsa-miR-130a-3p
- hsa-miR-624-5p
- hsa-miR-23b-3p
- hsa-miR-4713-5p
- hsa-miR-4674
- hsa-miR-4524b-5p
- hsa-miR-548f-5p
- hsa-miR-6885-3p
- hsa-miR-19a-3p
- hsa-miR-519b-3p
- hsa-miR-19b-3p
- hsa-miR-302f
- hsa-miR-130b-3p
- hsa-miR-2116-3p
- hsa-miR-421
- hsa-miR-29b-3p
- hsa-miR-6844
- hsa-miR-3666
- hsa-miR-548g-5p
- hsa-miR-571
- hsa-miR-548aj-5p
- hsa-miR-17-5p
- hsa-miR-1468-3p
- hsa-miR-335-5p
- hsa-miR-1236-5p
- hsa-miR-519c-3p
- hsa-miR-4715-5p
- hsa-miR-186-3p
- hsa-miR-526b-3p
- hsa-miR-106a-5p
- hsa-miR-3663-3p
- hsa-miR-3923
- hsa-miR-454-3p
- hsa-miR-150-5p
- hsa-miR-93-5p
- hsa-miR-4642
- hsa-miR-629-3p
- hsa-miR-4528
- hsa-miR-532-3p
- hsa-miR-4735-5p
- hsa-miR-3977
- hsa-miR-29a-3p
- hsa-miR-9500
- hsa-miR-4786-5p
